Organism: Homo sapiens
Source: miEAA, miRBase Family precursor

microRNAs (2):
hsa-mir-1245b, hsa-mir-1245a

microRNA set: mir-1245
